dkk2
Homo sapiens, Harmonizome dataset GeneRIF Biological Term Annotations

dickkopf WNT signaling pathway inhibitor 2. This gene encodes a protein that is a member of the dickkopf family. The secreted protein contains two cysteine rich regions and is involved in embryonic development through its interactions with the Wnt signaling pathway. It can act as either an agonist or antagonist of Wnt/beta-catenin signaling, depending on the cellular context and the presence of the co-factor kremen 2. Activity of this protein is also modulated by binding to the Wnt co-receptor LDL-receptor related protein 6 (LRP6). [provided by RefSeq, Jul 2008] (NCBI Entrez Gene Database, 27123)

Set type: biological term
Association: gene-biological term associations from literature-supported statements describing functions of genes
Measurement: association by literature curation

Genes (3):
DKK1 DKK2 EWSR1
